# mating-type region heterochromatin

Organism: Schizosaccharomyces pombe
Source: Gene Ontology annotations
Aspect: cellular component
Evidence codes: EXP inferred from experiment; IBA biological aspect of ancestor; IDA direct assay; IEA electronic annotation; IPI physical interaction

Heterochromatic regions of the chromosome found at silenced mating-type loci.

Genes annotated directly (43):
- ago1 (argonaute): is active in, IDA PMID:15475954
- cbp1 (ARS-binding protein Cbp1): is active in, IDA PMID:18354497
- chp1 (heterochromatin (HP1) family chromodomain protein Chp1): is active in, IDA PMID:15372076; IDA PMID:15475954; IDA PMID:15743828 | located in, IEA
- chp2 (heterochromatin (HP1) family chromodomain protein Chp2): is active in, IDA PMID:15372076; IDA PMID:18809570
- cid12 (poly(A) polymerase Cid12): is active in, IPI with rdp1 PMID:15607976
- clr1 (SHREC complex intermodule linker subunit Clr1): is active in, IDA PMID:17289569
- clr2 (SHREC complex subunit Clr2): is active in, IDA PMID:17289569; IBA
- clr3 (class 2 histone deacetylase Clr3): is active in, EXP (coincident with SO:0001789) PMID:16079916; IDA PMID:16246721; IDA PMID:17289569
- clr4 (histone lysine H3-K9 methyltransferase (Suv39) Clr4): is active in, IDA PMID:18345014 | located in, IEA
- cul4 (CLRC complex subunit, cullin 4): is active in, IDA PMID:18345014
- epe1 (Jmjc domain-containing protein Epe1): is active in, IDA PMID:16762840
- grc3 (polynucleotide kinase Grc3): is active in, IDA PMID:21385875
- hht1 (histone H3 h3.1): is active in, IDA PMID:20929775 | located in, IEA
- hht2 (histone H3 h3.2): is active in, IDA PMID:20929775 | located in, IEA
- hht3 (histone H3 h3.3): is active in, IDA PMID:20929775 | located in, IEA
- hrk1 (haspin-like kinase Hrk1): is active in, IDA PMID:20929775
- hrr1 (helicase Hrr1): is active in, IPI with rdp1 PMID:15607976
- hst2 (histone deacetylase, Sirtuin family, NAD-dependent Hst2): is active in, IDA PMID:17446861
- hst4 (histone deacetylase, Sirtuin family, NAD-dependent Hst4): is active in, IDA PMID:17446861; IBA
- hta1 (histone H2A alpha): is active in, IDA PMID:20661445 | located in, IEA
- hta2 (histone H2A beta): is active in, IDA PMID:20661445 | located in, IEA
- lid2 (Lid2 complex histone demethylase subunit Lid2): is active in, IDA PMID:18957202
- lsd1 (histone demethylase SWIRM1): is active in, IDA PMID:17371846 | located in, IEA
- lsd2 (histone demethylase SWIRM2): is active in, IDA PMID:17371846 | located in, IEA
- mit1 (SHREC complex ATP-dependent chromatin remodeller Mit1): is active in, IDA PMID:17289569
- moc3 (DNA-binding transcription factor Moc3): is active in, EXP PMID:39747188
- obr1 (NAD(P)H dehydrogenase (quinone)): is active in, IDA (existence overlaps mitotic S phase) PMID:12511578
- pds5 (sister chromatid cohesion factor Pds5): is active in, IDA PMID:31278118
- phf1 (PHD finger domain-containing protein Phf1): is active in, IPI with lsd1 PMID:17371846 | located in, IEA
- phf2 (Lsd1/2 complex PHD finger domain-containing protein Phf2): is active in, IPI with lsd1 PMID:17371846 | located in, IEA
- php3 (CCAAT-binding factor complex subunit Php3): is active in, EXP PMID:39747188
- psc3 (mitotic cohesin complex non-SMC subunit Psc3): is active in, IDA PMID:11780129; IDA PMID:20929775
- raf1 (CLRC ubiquitin ligase complex WD repeat subunit Raf1/Dos1): is active in, IDA PMID:18345014
- raf2 (CLRC ubiquitin ligase complex subunit Raf2): is active in, IDA PMID:18345014
- rdp1 (RNA-directed RNA polymerase (RDRC) Rdp1): is active in, IDA PMID:15615848
- rik1 (CLRC ubiquitin ligase complex WD repeat protein Rik1): is active in, IDA PMID:18345014
- sfr1 (DNA recombination mediator Sfr1): is active in, IDA PMID:17304215
- sir2 (histone deacetylase, Sirtuin family, NAD-dependent Sir2): is active in, EXP (coincident with SO:0001789) PMID:16079916; IDA PMID:17446861
- slx8 (SUMO-targeted ubiquitin-protein ligase E3 Slx8): is active in, EXP (existence overlaps single-celled organism vegetative growth phase) PMID:39786922
- swi2 (DNA recombination mediator Swi2): is active in, IDA PMID:15537537; IDA (coincident with SO:0002157; part of H minus) PMID:18354497; IDA (coincident with SO:0002158; part of H minus) PMID:18354497; IDA (coincident with SO:0002158; part of H plus) PMID:18354497 | located in, IDA PMID:36951094
- swi5 (protein Swi5): is active in, IDA PMID:15537537; IDA PMID:17304215 | located in, IDA PMID:36951094
- swi6 (heterochromatin (HP1) family chromodomain protein Swi6): is active in, IDA PMID:11283354; IDA PMID:11780129; IDA PMID:15372076; IDA PMID:18809570; 3 more
- tas3 (RITS complex subunit 3): is active in, IDA PMID:15475954; IDA PMID:15743828

Complexes and other annotated entities (1):
- SWI5-SWI2 mating-type switching complex: located in, IDA PMID:36951094

Identifier: GO:0031934
Parent terms: is a heterochromatin
